Set: GOBP_MUSCLE_STRUCTURE_DEVELOPMENT
Species: Mus musculus
Database: MSigDB 2026.2.Mm, GO biological process
Description: muscle structure development
Exact source: GO:0061061

Members (831):
3425401B19Rik, 5430402P08Rik, Abcb1a, Abcc2, Abcc9, Abcg2, Acadm, Acta1, Actb, Actc1, Actg1, Actl6a, Actl6b, Actn1, Actn2, Actn3, Actn4, Acvr1, Adamts15, Adamts5, Adarb1, Adgrb1, Adgrb3, Adm, Adprhl1,
Adra1a, Adra1b, Adrb1, Adrb2, Afg3l2, Agt, Agtr2, Akap1, Akap13, Akap6, Akirin1, Akirin2, Akt1, Alpk2, Alpk3, Alx4, Ang2, Angpt1, Ank2, Ankrd1, Ankrd17, Ankrd2, Ankrd23, Ankrd33, Aplnr,
Arid1a, Arid2, Arid5b, Ark2c, Ark2n, Arpin, Arrb2, Arrdc2, Asb2, Asf1a, Asnsd1, Ass1, Atf3, Atg5, Atg7, Atp11a, Atp2a2, Avpr1a, AW551984, B4galnt2, Barx2, Bcl2, Bcl2l13, Bcl9, Bcl9l,
Bdnf, Bhlha15, Bhlhe41, Bin1, Bin3, Bmal1, Bmp10, Bmp2, Bmp4, Bmpr1a, Bnip2, Boc, Brd7, Btg1, Btg2, C3, Cacna1s, Cacna2d2, Cacnb4, Cacybp, Calr, Camk1, Camk2d, Capn2, Capn3,
Capzb, Casp1, Casp3, Casp7, Casq1, Casq2, Cav1, Cav2, Cav3, Cavin4, Cby1, Ccl17, Ccl8, Ccl9, Ccm2l, Ccn3, Ccn4, Ccnb1, Ccnd2, Ccnt2, Cd53, Cd81, Cd9, Cdh2, Cdk1,
Cdk5, Cdk9, Cdon, Cenpf, Cfd, Cfh, Cfl2, Cflar, Chat, Chd2, Chd7, Chkb, Chrna1, Chrnb1, Chrnd, Chuk, Cited2, Cmtm5, Cntf, Cntfr, Cntnap1, Cntnap2, Col11a1, Col14a1, Col19a1,
Col3a1, Col6a1, Comp, Coprs, Cops2, Creb1, Crhr2, Cripto, Cryab, Csf1r, Csrp1, Csrp2, Csrp3, Ctcf, Ctdp1, Cth, Ctnnb1, Cxadr, Cxcl10, Cxcl12, Cxcl14, Cxcl9, Cyp26b1, Dag1, Daxx,
Dcaf8, Ddit3, Ddx17, Ddx39b, Ddx43, Ddx5, Des, Dicer1, Disp1, Dkk1, Dll1, Dll4, Dmd, Dmpk, Dmrta2, Dner, Dnmt1, Dock1, Dock2, Dock5, Dpf3, Dsp, Dtnbp1, Dusp29, Dyrk1a,
Dyrk1b, Dysf, Edn1, Ednra, Ednrb, Eef2, Efemp2, Efnb2, Egln1, Egr1, Egr2, Ehd1, Ehd2, Ehmt1, Eid2b, Eif5a, Eln, Emd, Eng, Eomes, Ep300, Epas1, Epc1, Ephb1, Epo,
Epor, Erbb3, Ereg, Ero1a, Etv1, Ezh2, Fbxo22, Fbxo40, Fdps, Fer1l5, Fer1l6, Fgf10, Fgf3, Fgf6, Fgf8, Fgf9, Fgfr2, Fgfrl1, Fhl1, Fhl2, Fhl4, Fhod3, Fkbp1a, Fkrp, Fktn,
Flii, Flnb, Flnc, Flot2, Flt3l, Fos, Foxc1, Foxc2, Foxf1, Foxh1, Foxl2, Foxn2, Foxo4, Foxp1, Foxp2, Frs2, Fxr1, Fzd1, Fzd2, Fzd7, G6pd2, G6pdx, Gata4, Gata6, Gdf15,
Gdf3, Gja1, Glmn, Gm20517, Gmppa, Gpc1, Gpcpd1, Gper1, Gpx1, Greb1l, Grem1, Gsc, Gsk3a, Gsk3b, Gtf3c5, H1f5, Hacd1, Hamp, Hamp2, Hand1, Hand2, Hdac2, Hdac3, Hdac4, Hdac5,
Hdac7, Hdac9, Hdgfl2, Heg1, Hes1, Hey1, Hey2, Heyl, Hif1an, Hinfp, Hira, Hivep3, Hlf, Hlx, Hmg20b, Hmgcr, Hnrnpu, Homer1, Hopx, Hoxa2, Hoxd10, Hoxd9, Hsd17b1, Hspa8, Hspb2,
Id2, Id3, Ifrd1, Ift20, Ift88, Igf1, Igf2, Igfbp3, Igfbp5, Igfn1, Il18, Il36g, Il4, Il4ra, Il6, Ilk, Ins2, Irx3, Isl1, Itga8, Itgb1, Jph1, Jph2, Kat2a, Kat5,
Kat8, Kcnj8, Kdm1a, Kdm6b, Kel, Kit, Klf5, Klhl40, Klhl41, Klk1b1, Kras, Krt19, Krt8, Ky, Lama1, Lama2, Lama5, Lamb1, Lamb2, Lamc1, Large1, Lbx2, Ldb3, Lef1, Lemd2,
Lemd3, Lgals1, Lif, Lmna, Lmod1, Lmod2, Lmod3, Lox, Lrp2, Lrrc10, Lrrc8a, Luc7l, Ly6e, Maff, Maml1, Mamstr, Map2k4, Map3k5, Mapk12, Mapk14, Mbnl1, Mbnl3, Mcub, Mdm2, Mecp2,
Med1, Med28, Mef2a, Mef2c, Mef2d, Megf10, Meis1, Meox2, Mesp1, Met, Mettl21c, Mettl8, Mfn2, Mir143, Mir145a, Mir208a, Mir208b, Mir214, Mir351, Mir489, Mir499, Mir664, Mir669a-2, Mir669a-3, Mir675,
Mkx, Mmp14, Mnx1, Mos, Mrtfa, Mrtfb, Msc, Mstn, Msx1, Mtln, Mtm1, Mtor, Mtss1, Mustn1, Mybpc1, Mybpc2, Mybpc3, Mybph, Myc, Myf5, Myf6, Myh10, Myh11, Myh14, Myh15,
Myh6, Myh7, Myh9, Myl2, Myl3, Myl6, Myl6b, Myl9, Mylk, Mylk2, Mylk3, Mylk4, Mylpf, Mymk, Mymx, Myo18b, Myocd, Myod1, Myof, Myog, Myom1, Myom2, Myom3, Myorg, Myoz1,
Myoz2, Myoz3, Mypn, Myt1, Naglu, Neb, Nebl, Negr1, Nek5, Neo1, Neu2, Neurl1a, Neurl2, Neurog1, Nf1, Nfatc1, Nfatc2, Nfatc3, Nfatc4, Nfix, Nid1, Ninj1, Nkx2-5, Nkx2-6, Nln,
Nmrk2, Nog, Nol3, Notch1, Notch2, Notch4, Nox4, Nphs1, Npnt, Nppa, Nr1d2, Nr2c2, Nr2f2, Nr3c1, Nr4a1, Nrap, Nras, Nrg1, Ntf3, Ntn3, Nupr1, Olfm2, Or10j5, P2rx2, Pak1,
Parp2, Pax3, Pax5, Pax7, Pbrm1, Pdcd4, Pdgfb, Pdgfra, Pdgfrb, Pdlim1, Pdlim2, Pdlim3, Pdlim4, Pdlim5, Pdlim7, Pgm5, Phf10, Phox2b, Pi16, Pias1, Piezo1, Pik3r1, Pin1, Pin1rt1, Pitx1,
Pitx2, Pkp2, Plagl1, Plcb1, Pld3, Plec, Plekhm3, Plekho1, Plg, Plpp7, Pmp22, Popdc1, Popdc2, Popdc3, Pou4f1, Ppara, Ppard, Ppif, Ppp2r3a, Ppp3ca, Ppp3cb, Prdm16, Prdm6, Prickle1, Prkaa1,
Prkar1a, Prkd1, Prkg1, Prl2c2, Prok2, Prox1, Psma6, Ptbp1, Ptcd2, Ptgfrn, Qki, Ramp2, Ranbp3l, Rara, Rarb, Rb1, Rbfox1, Rbm10, Rbm24, Rbm38, Rbm4, Rbpj, Rbpms2, Rcan1, Rest,
Rgs2, Rgs4, Rhoa, Ripor2, Rora, Rpl10, Rpl10a, Rpl11, Rpl12, Rpl13, Rpl13a, Rpl14, Rpl15, Rpl17, Rpl18, Rpl18a, Rpl19, Rpl21, Rpl23, Rpl23a, Rpl24, Rpl26, Rpl27, Rpl27a, Rpl28,
Rpl29, Rpl30, Rpl31, Rpl32, Rpl34, Rpl35, Rpl35a, Rpl36, Rpl36a, Rpl37, Rpl37a, Rpl38, Rpl39, Rpl3l, Rpl4, Rpl41, Rpl5, Rpl6, Rpl7, Rpl7a, Rpl8, Rpl9, Rplp0, Rplp1, Rplp2,
Rps6kb1, Rtl1, Rxra, Rxrb, Ryr1, Ryr2, S100b, S1pr1, Sap30, Scgb3a1, Scn11a, Scn8a, Scube1, Scube2, Scube3, Scx, Sdc1, Selenon, Sema4c, Serp1, Setd3, Sfmbt1, Sgcb, Sgcd, Shh,
Shox2, Sik1, Sin3b, Sirt1, Sirt2, Sirt6, Six1, Six4, Ski, Skil, Slc25a4, Slc8a1, Slc9a1, Smad3, Smad4, Smad6, Smad7, Smarca2, Smarca4, Smarcb1, Smarcc1, Smarcc2, Smarcd1, Smarcd2, Smarcd3,
Smarce1, Smo, Smtnl1, Smyd1, Smyd3, Snhg15, Snw1, Sod2, Sorbs2, Sort1, Sostdc1, Sox11, Sox15, Sox4, Sox6, Sox8, Sox9, Spag9, Speg, Spg11, Sra1, Srf, Srpk3, Stac3, Stim1,
Stra6, Supt6, Svil, Syna, Synb, Syne1, Synpo2l, Sypl2, T, Tanc1, Tarbp2, Tbx1, Tbx18, Tbx2, Tbx20, Tbx3, Tbx5, Tcap, Tcf15, Tcf21, Tcf23, Tcf7l2, Tgfb1, Tgfb2, Tgfbr1,
Tgfbr3, Thra, Tifab, Tll2, Tmem119, Tmem182, Tmem204, Tmod1, Tmod2, Tmod3, Tmod4, Tmsb4x, Tmtc3, Tnf, Tnfsf14, Tnnc1, Tnni1, Tnni3, Tnnt1, Tnnt2, Tnnt3, Tnpo2, Tomm70a, Tpm1, Trim32,
Trim63, Trim72, Trip10, Trip4, Trpv1, Tsc1, Tsc22d3, Tshz3, Ttn, Twist1, Uba52, Ube4b, Uchl1, Uqcc2, Usp19, Usp2, Utrn, Vamp5, Vangl2, Vax1, Vegfa, Vgll2, Vps13b, Vps54, Vrk3,
Wdr1, Wfikkn1, Wfikkn2, Wnt1, Wnt10b, Wnt2, Wnt3a, Wnt4, Wnt5b, Wnt7b, Wt1, Xbp1, Xirp1, Xirp2, Xk, Xkr8, Ybx1, Ybx3, Yy1, Zbed6, Zbtb18, Zbtb42, Zeb1, Zfhx3, Zfp36l1,
Zfp418, Zfp689, Zfpm1, Zfpm2, Zmpste24, Znhit1
